Set: chr5
Species: Homo sapiens
Database: Enrichr library Chromosome Location hg19
Set type: genes lying in a chromosome band
Resource: http://hgdownload.cse.ucsc.edu/downloads.html

Genes (1264):
AACSP1, ABLIM3, ACOT12, ACSL6, ACTBL2, ADAM19, ADAMTS12, ADAMTS16, ADAMTS16-DT, ADAMTS19, ADAMTS19-AS1, ADAMTS2, ADAMTS6, ADCY2, ADGRV1, ADRA1B, ADRB2, AFAP1L1, AFF4, AGGF1, AGXT2, AHRR, AK6, ALDH7A1, AMACR,
ANKDD1B, ANKH, ANKHD1, ANKHD1-EIF4EBP3, ANKRA2, ANKRD31, ANKRD33B, ANKRD34B, ANKRD55, ANXA2R, ANXA6, AP3B1, AP3S1, APBB3, APC, ARAP3, ARB2A, ARHGAP26, ARHGAP26-AS1, ARHGAP26-IT1, ARHGEF28, ARHGEF37, ARL10, ARL14EPL, ARL15,
ARRDC3, ARRDC3-AS1, ARSB, ARSI, ARSK, ATG10, ATG12, ATOX1, ATP10B, ATP6AP1L, ATP6V0E1, ATPSCKMT, B4GALT7, BASP1, BASP1-AS1, BDP1, BHMT, BHMT2, BNIP1, BOD1, BRD8, BRD9, BRIX1, BTF3, BTNL3,
BTNL8, BTNL9, C1QTNF2, C1QTNF3, C1QTNF3-AMACR, C5orf15, C5orf22, C5orf24, C5orf34, C5orf46, C5orf47, C5orf52, C5orf58, C5orf63, C5orf67, C6, C7, C9, CAMK2A, CAMK4, CAMLG, CANX, CAPSL, CARD6, CARINH,
CARMN, CARTPT, CAST, CATSPER3, CBY3, CCDC112, CCDC125, CCDC127, CCDC152, CCDC192, CCDC69, CCL28, CCNB1, CCNG1, CCNH, CCNI2, CCNJL, CCNO, CCT5, CD14, CD180, CD74, CDC20B, CDC23, CDC25C,
CDC42SE2, CDH10, CDH12, CDH18, CDH6, CDH9, CDHR2, CDK7, CDKL3, CDO1, CDX1, CENPH, CENPK, CEP120, CEP72, CERT1, CETN3, CFAP90, CHD1, CHSY3, CKMT2, CKMT2-AS1, CLINT1, CLK4, CLMAT3,
CLPTM1L, CLTB, CMBL, CMYA5, CNOT6, CNOT8, COL23A1, COMMD10, COX7C, CPEB4, CPLANE1, CPLX2, CREBRF, CRHBP, CRSP8P, CSF1R, CSF2, CSNK1A1, CSNK1G3, CTC-338M12.4, CTNNA1, CTNND2, CTXN3, CWC27, CXCL14,
CXXC5, CYFIP2, CYSTM1, DAB2, DAP, DBN1, DCANP1, DCP2, DCTN4, DDX4, DDX41, DDX46, DELE1, DEPDC1B, DHFR, DHX29, DIAPH1, DIMT1, DMGDH, DMXL1, DNAH5, DNAJC18, DNAJC21, DND1, DOCK2,
DOK3, DPYSL3, DRD1, DROSHA, DTWD2, DUSP1, EBF1, ECSCR, EDIL3, EFCAB9, EFNA5, EGFLAM, EGFLAM-AS2, EGFLAM-AS4, EGR1, EIF4E1B, EIF4EBP3, ELL2, ELOVL7, EMB, ENC1, EPB41L4A, EPB41L4A-AS1, EPB41L4A-AS2, EPIST,
ERAP1, ERAP2, ERBIN, ERCC8, ERGIC1, ESM1, ETF1, EXOC3, EXOC3-AS1, F12, F2R, F2RL1, F2RL2, FABP6, FAF2, FAM114A2, FAM13B, FAM151B, FAM153A, FAM153B, FAM153CP, FAM169A, FAM170A, FAM174A, FAM193B,
FAM53C, FAM81B, FASTKD3, FAT2, FAXDC2, FBLL1, FBN2, FBXL17, FBXL21P, FBXL7, FBXL7-AS1, FBXO38, FBXO4, FBXW11, FCHO2, FCHSD1, FEM1C, FER, FGF1, FGF10, FGF10-AS1, FGF18, FGFR4, FLJ31104, FLJ32255,
FLT4, FNDC9, FNIP1, FOXD1, FOXI1, FST, FSTL4, FTMT, FYB1, G3BP1, GABRA1, GABRA6, GABRB2, GABRG2, GABRP, GALNT10, GAPT, GARIN3, GCNT4, GDF9, GDNF, GDNF-AS1, GEMIN5, GFM2, GFPT2,
GFRA3, GHR, GIN1, GLRA1, GLRX, GM2A, GMCL2, GNPDA1, GOLPH3, GPBP1, GPR150, GPR151, GPRIN1, GPX3, GPX8, GRAMD2B, GRIA1, GRK6, GRM6, GRPEL2, GRPEL2-AS1, GRXCR2, GTF2H2, GTF2H2B, GTF2H2C,
GTF2H2C_2, GUSBP1, GUSBP15, GUSBP3, GUSBP9, GZMA, GZMK, HAND1, HAPLN1, HARS1, HARS2, HAVCR1, HAVCR2, HBEGF, HCN1, HDAC3, HEIH, HEXB, HIGD2A, HINT1, HK3, HMGCR, HMGCS1, HMGXB3, HMHB1,
HMMR, HMMR-AS1, HNRNPA0, HNRNPAB, HNRNPH1, HOMER1, HRH2, HSD17B4, HSPA4, HSPA9, HSPB3, HTR1A, HTR4, ICE1, IGIP, IK, IL12B, IL13, IL17B, IL3, IL31RA, IL4, IL5, IL6ST, IL7R,
IL9, INSYN2B, IPO11, IPO11-LRRC70, IQGAP2, IRF1, IRGM, IRX1, IRX2, IRX2-DT, IRX4, IRX4-DT, ISL1, ISOC1, ITGA1, ITGA2, ITK, JADE2, JAKMIP2, JAKMIP2-AS1, JMY, KCNIP1, KCNIP1-OT1, KCNMB1, KCNN2,
KCTD16, KDM3B, KGD4, KIAA0825, KIAA1191, KIF20A, KIF2A, KIF3A, KIF4B, KLHL3, LARP1, LARS1, LCP2, LEAP2, LECT2, LHFPL2, LIFR, LIFR-AS1, LINC00491, LINC00492, LINC00603, LINC00847, LINC00992, LINC01017, LINC01018,
LINC01019, LINC01020, LINC01023, LINC01033, LINC01170, LINC01187, LINC01194, LINC01202, LINC01265, LINC01331, LINC01333, LINC01335, LINC01337, LINC01338, LINC01339, LINC01340, LINC01366, LINC01377, LINC01386, LINC01411, LINC01455, LINC01470, LINC01484, LINC01485, LINC01511,
LINC01554, LINC01574, LINC01843, LINC01844, LINC01845, LINC01847, LINC01848, LINC01932, LINC01933, LINC01947, LINC01948, LINC01949, LINC01950, LINC01951, LINC01957, LINC01962, LINC02039, LINC02059, LINC02060, LINC02064, LINC02101, LINC02102, LINC02103, LINC02104, LINC02106,
LINC02108, LINC02109, LINC02110, LINC02111, LINC02112, LINC02113, LINC02114, LINC02115, LINC02116, LINC02119, LINC02120, LINC02121, LINC02123, LINC02143, LINC02145, LINC02147, LINC02148, LINC02149, LINC02150, LINC02159, LINC02197, LINC02198, LINC02199, LINC02200, LINC02201,
LINC02202, LINC02208, LINC02211, LINC02212, LINC02213, LINC02214, LINC02215, LINC02217, LINC02218, LINC02219, LINC02223, LINC02224, LINC02225, LINC02226, LINC02227, LINC02229, LINC02234, LINC02236, LINC02239, LINC02240, LINC02899, LINC02900, LINC03122, LINC03123, LIX1,
LMAN2, LMBRD2, LMNB1, LNCBRM, LNPEP, LOC100130172, LOC100130744, LOC100132062, LOC100132287, LOC100132356, LOC100133050, LOC100133331, LOC100268168, LOC100288254, LOC100289230, LOC100303749, LOC100505658, LOC100505841, LOC100506406, LOC100506548, LOC100506639, LOC100506688, LOC100506858, LOC100507387, LOC100652758,
LOC100996325, LOC100996385, LOC100996419, LOC101926905, LOC101926941, LOC101926960, LOC101927023, LOC101927078, LOC101927100, LOC101927190, LOC101927357, LOC101927421, LOC101927488, LOC101927908, LOC101927969, LOC101928093, LOC101928445, LOC101928505, LOC101928651, LOC101928858, LOC101928924, LOC101929109, LOC101929154, LOC101929380, LOC101929524,
LOC101929645, LOC101929710, LOC101929719, LOC102467080, LOC102467081, LOC102467216, LOC102467217, LOC102467226, LOC102503427, LOC102546229, LOC102546294, LOC102546299, LOC102723557, LOC102724404, LOC105374620, LOC105374704, LOC105374727, LOC105377716, LOC105377763, LOC105379030, LOC105379143, LOC105379176, LOC105379183, LOC105379192, LOC105379194,
LOC153684, LOC202181, LOC255187, LOC257396, LOC285593, LOC285626, LOC340090, LOC389332, LOC441081, LOC441086, LOC442132, LOC642366, LOC643201, LOC644285, LOC644762, LOC644936, LOC647859, LOC648987, LOC653080, LOC728095, LOC728554, LOC728613, LOC729080, LOC731157, LOX,
LPCAT1, LRRC14B, LRRC70, LRRTM2, LSINCT5, LSM11, LSP1P3, LTC4S, LUCAT1, LVRN, LYRM7, LYSMD3, MACIR, MACROH2A1, MALINC1, MAML1, MAN2A1, MAP1B, MAP3K1, MAPK9, MARCHF11, MARCHF3, MARCHF6, MARVELD2, MAST4,
MAST4-AS1, MAT2B, MATR3, MBLAC2, MCC, MCCC2, MCIDAS, MCTP1, MED10, MED7, MEF2C, MEF2C-AS1, MEF2C-AS2, MEGF10, MEIKIN, MFAP3, MGAT1, MGAT4B, MIER3, MINAR2, MIR103A1, MIR103B1, MIR1229, MIR1244-1, MIR1244-2,
MIR1244-3, MIR1244-4, MIR1271, MIR1289-2, MIR1294, MIR1303, MIR143, MIR145, MIR146A, MIR218-2, MIR2277, MIR3141, MIR3142, MIR3142HG, MIR340, MIR3650, MIR3655, MIR3660, MIR3661, MIR378A, MIR378E, MIR378H, MIR3912, MIR3936, MIR3936HG,
MIR3977, MIR4277, MIR4278, MIR4279, MIR4280, MIR4281, MIR4454, MIR4456, MIR4457, MIR4458, MIR4458HG, MIR4459, MIR4460, MIR4461, MIR449A, MIR449B, MIR449C, MIR4633, MIR4634, MIR4635, MIR4636, MIR4637, MIR4638, MIR4803, MIR4804,
MIR5003, MIR5197, MIR548AE2, MIR548F3, MIR548P, MIR5687, MIR5692C1, MIR5706, MIR579, MIR580, MIR581, MIR583, MIR585, MIR6075, MIR6131, MIR6499, MIR6830, MIR6831, MIR7641-2, MIR8056, MIR8089, MIR874, MIR887, MIR9-2, MIR9-2HG,
MOCS2, MRNIP, MROH2B, MRPL22, MRPL36, MRPS27, MRPS30, MRPS30-DT, MSH3, MSX2, MTMR12, MTREX, MTRNR2L2, MTRR, MTX3, MXD3, MYO10, MYOT, MYOZ3, MZB1, N4BP3, NADK2, NAIP, NBPF22P, NCRUPAR,
NDFIP1, NDST1, NDST1-AS1, NDUFA2, NDUFAF2, NDUFS4, NDUFS6, NEURL1B, NEUROG1, NHP2, NIM1K, NIPAL4, NIPBL, NIPBL-DT, NKD2, NKX2-5, NLN, NME5, NMUR2, NNT, NNT-AS1, NOP16, NPM1, NPR3, NPY6RP,
NR2F1, NR2F1-AS1, NR3C1, NREP, NREP-AS1, NRG2, NSA2, NSD1, NSG2, NSUN2, NUDCD2, NUDT12, NUP155, OCLN, OR2V1, OR2V2, OR2Y1, OR4F16, OR4F29, OR4F3, OSMR, OSMR-DT, OTP, OTULIN, OTULINL,
OXCT1, OXCT1-AS1, P4HA2, P4HA2-AS1, PAIP1, PAIP2, PAM, PANK3, PARP8, PART1, PCBD2, PCDH1, PCDH12, PCDHA1, PCDHA10, PCDHA11, PCDHA12, PCDHA13, PCDHA2, PCDHA3, PCDHA4, PCDHA5, PCDHA6, PCDHA7, PCDHA8,
PCDHA9, PCDHAC1, PCDHAC2, PCDHB1, PCDHB10, PCDHB11, PCDHB12, PCDHB13, PCDHB14, PCDHB15, PCDHB16, PCDHB17P, PCDHB18P, PCDHB19P, PCDHB2, PCDHB3, PCDHB4, PCDHB5, PCDHB6, PCDHB7, PCDHB8, PCDHB9, PCDHGA1, PCDHGA10, PCDHGA11,
PCDHGA12, PCDHGA2, PCDHGA3, PCDHGA4, PCDHGA5, PCDHGA6, PCDHGA7, PCDHGA8, PCDHGA9, PCDHGB1, PCDHGB2, PCDHGB3, PCDHGB4, PCDHGB5, PCDHGB6, PCDHGB7, PCDHGB8P, PCDHGC3, PCDHGC4, PCDHGC5, PCSK1, PCYOX1L, PDCD6, PDCD6-DT, PDE4D,
PDE6A, PDE8B, PDGFRB, PDLIM4, PDLIM7, PDZD2, PELO, PFDN1, PFN3, PGGT1B, PHAX, PHYKPL, PIK3R1, PITX1, PITX1-AS1, PJA2, PKD2L2, PLAC8L1, PLCXD3, PLEKHG4B, PLK2, PLPP1, PMCHL1, PMCHL2, POC5,
POLK, POLR3G, POU4F3, POU5F2, PPARGC1B, PPIC, PPIP5K2, PPP1R2B, PPP2CA, PPP2R2B, PPP2R2B-IT1, PPWD1, PRDM6, PRDM9, PRELID1, PRELID2, PRKAA1, PRLR, PROB1, PROP1, PRR16, PRR7, PRR7-AS1, PRRC1, PSD2,
PSD2-AS1, PTCD2, PTGER4, PTTG1, PURA, PURPL, PWWP2A, RAB24, RAB3C, RAB9BP1, RACK1, RAD1, RAD17, RAD50, RAI14, RANBP17, RANBP3L, RAPGEF6, RARS1, RASA1, RASGEF1C, RASGRF2, RASGRF2-AS1, RBM22, RBM27,
REEP2, REEP5, RELL2, RETREG1, RFESD, RGMB, RGMB-AS1, RGS14, RGS7BP, RHOBTB3, RICTOR, RIMOC1, RIOK2, RMND5B, RNF130, RNF138P1, RNF14, RNF145, RNF180, RNF44, RNU5D-1, RNU5E-1, ROPN1L, ROPN1L-AS1, RPL26L1,
RPL37, RPS14, RPS23, RUFY1, RXFP3, S100Z, SAP30L, SAP30L-AS1, SAR1B, SCAMP1, SCAMP1-AS1, SCARNA18, SCGB3A1, SCGB3A2, SDHA, SDHAP3, SEC24A, SELENOP, SEMA5A, SEMA5A-AS1, SEMA6A, SEMA6A-AS1, SEPTIN8, SERF1A, SERF1B,
SERINC5, SETD9, SFXN1, SGCD, SGTB, SH3PXD2B, SH3RF2, SH3TC2, SHISAL2B, SHROOM1, SIL1, SIMC1, SKIC3, SKP1, SKP2, SLC12A2, SLC12A2-DT, SLC12A7, SLC1A3, SLC22A4, SLC22A5, SLC23A1, SLC25A2, SLC25A46, SLC25A48,
SLC25A48-AS1, SLC26A2, SLC27A6, SLC30A5, SLC34A1, SLC35A4, SLC36A1, SLC36A2, SLC36A3, SLC38A9, SLC45A2, SLC4A9, SLC6A18, SLC6A19, SLC6A3, SLC6A7, SLC9A3, SLC9A3-AS1, SLC9A3-OT1, SLCO4C1, SLCO6A1, SLF1, SLIT3, SLU7, SMA4,
SMAD5, SMAD5-AS1, SMIM15, SMIM15-AS1, SMIM23, SMIM3, SMN1, SMN2, SNCAIP, SNCAIP-AS3, SNCB, SNHG18, SNHG4, SNORA105A, SNORA105B, SNORA13, SNORA47, SNORA50D, SNORA70J, SNORA74A, SNORA74B, SNORA74D, SNORD123, SNORD138, SNORD13B-1,
SNORD13B-2, SNORD141A, SNORD141B, SNORD170, SNORD63, SNORD63B, SNORD72, SNORD95, SNORD96A, SNX18, SNX2, SNX24, SOWAHA, SOX30, SPARC, SPATA24, SPATA31J1, SPATA9, SPDL1, SPEF2, SPINK1, SPINK13, SPINK14, SPINK5, SPINK6,
SPINK7, SPINK9, SPMIP10, SPOCK1, SPRY4, SPRY4-IT1, SPZ1, SQSTM1, SRA1, SRD5A1, SREK1, SREK1IP1, SRFBP1, SRP19, SSBP2, ST8SIA4, STARD4, STARD4-AS1, STC2, STING1, STK10, STK32A, SUB1, SV2C, SYNPO,
TAF7, TAF9, TARS1, TAS2R1, TBC1D9B, TBCA, TCERG1, TCF7, TCOF1, TENM2, TENM2-AS1, TENT2, TENT4A, TERLR1, TERT, TGFBI, TH2LCRR, THBS4, THBS4-AS1, THG1L, THOC3, TICAM2, TIFAB, TIGD6, TIMD4,
TLX3, TMCO6, TMED7, TMED7-TICAM2, TMED9, TMEM161B, TMEM161B-DT, TMEM167A, TMEM171, TMEM174, TMEM232, TMEM267, TNFAIP8, TNIP1, TNPO1, TNPO1-DT, TPPP, TRAPPC13, TRIM23, TRIM36, TRIM41, TRIM52, TRIM52-AS1, TRIM7, TRIO,
TRIP13, TRPC7, TRPC7-AS2, TSLP, TSPAN17, TSSK1B, TTC1, TTC23L, TTC33, TXNDC15, UBE2B, UBE2D2, UBE2QL1, UBLCP1, UBTD2, UGT3A1, UGT3A2, UIMC1, UNC5A, UQCRQ, UTP15, VCAN, VCAN-AS1, VDAC1, VTRNA1-1,
VTRNA1-2, VTRNA1-3, VTRNA2-1, WDR36, WDR41, WDR55, WDR70, WNT8A, WSPAR, WWC1, XRCC4, XTBD1, YIPF5, YTHDC2, ZBED3, ZBED3-AS1, ZBED8, ZBTB35, ZCCHC10, ZCCHC9, ZDHHC11, ZFP2, ZFP62, ZFR, ZFYVE16,
ZMAT2, ZNF300, ZNF300P1, ZNF346, ZNF354A, ZNF354B, ZNF354C, ZNF366, ZNF454, ZNF474, ZNF608, ZNF622, ZNF879, ZSWIM6
